Organism: Homo sapiens
Source: PTMsigDB
Category: kinase substrate sites curated by PhosphoSitePlus

Substrates and sites (53):
- CHEK2 (checkpoint kinase 2): T68; T387; T383
- VIM (vimentin): S459; S430; S56
- CDKN1B (cyclin dependent kinase inhibitor 1B): S140
- POLL (DNA polymerase lambda): T204
- TDP1 (tyrosyl-DNA phosphodiesterase 1): S81
- USF1 (upstream transcription factor 1): S262
- IGFBP3 (insulin like growth factor binding protein 3): S183
- AIRE (autoimmune regulator): T68; S156
- EGR1 (early growth response 1): S301
- POLR2A (RNA polymerase II subunit A): S1616; S1621
- LIG4 (DNA ligase 4): T650
- IKBKG (inhibitor of nuclear factor kappa B kinase regulatory subunit gamma): S43
- NHEJ1 (non-homologous end joining factor 1): S55; T266; S263; S251; S245; T223; S132
- GOLPH3 (golgi phosphoprotein 3): T148; T143
- DCLRE1C (DNA cross-link repair 1C): S503; S553; S645; S516; S548; S538; S534
- PNKP (polynucleotide kinase 3'-phosphatase): S114; S126
- XPA (XPA, DNA damage recognition and repair factor): S196; S173
- VCP (valosin containing protein): S784
- HNRNPU (heterogeneous nuclear ribonucleoprotein U): S59; S59
- PNPT1 (polyribonucleotide nucleotidyltransferase 1): S776
- WRN (WRN RecQ like helicase): S319; S440; S467
- ASF1A (anti-silencing function 1A histone chaperone): S192
- POU2F1 (POU class 2 homeobox 1): S92; T226; S78; T100; T162; S167; S85; S81; S232; S147; S141; S88; S143
- PRKDC (protein kinase, DNA-activated, catalytic subunit): T3950; T2638; T2609; T2647; S2612; S3205; S2056
- POU5F1 (POU class 5 homeobox 1): S93; S111
- NFKB1 (nuclear factor kappa B subunit 1): S20
- XRCC5 (X-ray repair cross complementing 5): S580; S577; T715
- MED1 (mediator complex subunit 1): T1457
- TP53 (tumor protein p53): S37; S9; S46; T18; S20; S15
- FH (fumarate hydratase): T236
- TOP1 (DNA topoisomerase I): S10
- TGM2 (transglutaminase 2): T162
- PELP1 (proline, glutamate and leucine rich protein 1): S1033
- SOX2 (SRY-box transcription factor 2): S251
- NABP2 (nucleic acid binding protein 2): S134
- HOXA11 (homeobox A11): T119; S98
- CASP2 (caspase 2): S139
- RPA2 (replication protein A2): S29; S4; S8; S33; S23; T21
- XRCC6 (X-ray repair cross complementing 6): S6; S51; S27; S33
- RAG2 (recombination activating 2): S365
- MAPKAP1 (MAPK associated protein 1): S186; S367; S343
- H2AX (H2A.X variant histone): T136; S139
- AKT1 (AKT serine/threonine kinase 1): S473; T308
- HSP90AA1 (heat shock protein 90 alpha family class A member 1): T7; T5
- XRCC4 (X-ray repair cross complementing 4): S327; S304; S320; S260; S328
- XRCC1 (X-ray repair cross complementing 1): S371
- MCC (MCC regulator of Wnt signaling pathway): S120; S118
- H1-2 (H1.2 linker histone, cluster member): T146
- PRKAG1 (protein kinase AMP-activated non-catalytic subunit gamma 1): T284; S192
- PDX1 (pancreatic and duodenal homeobox 1): T11
- FUS (FUS DNA/RNA binding protein): T19; S42; S131; S30; T68; T11; S54; S142; S84; S117; S61; S26; S87; T7; S112
- IRF3 (interferon regulatory factor 3): T135
- SRF (serum response factor): S446; S435

Kinase: DNAPK/PRKDC
